Organism: Homo sapiens
Source: Harmonizome dataset DisGeNET Gene-Disease Associations
Set type: disease
Association: gene-disease associations curated from genetic association studies
Measurement: genetic association by data aggregation from genome-wide association and other genetic association studies

Genes (12):
EGFR, TP53, SMUG1, PDPN, RPE65, CKAP4, MYB, UVRAG, KIT, PANX3, TP63, ERBB2

Set: Sweat Gland Adenocarcinoma
Link: https://www.disgenet.org/browser/0/1/0/C0334344
